fatty acid beta-oxidation
Rattus norvegicus, Gene Ontology annotations

A fatty acid oxidation process that results in the complete oxidation of a long-chain fatty acid. Fatty acid beta-oxidation begins with the addition of coenzyme A to a fatty acid, and occurs by successive cycles of reactions during each of which the fatty acid is shortened by a two-carbon fragment removed as acetyl coenzyme A; the cycle continues until only two or three carbons remain (as acetyl-CoA or propionyl-CoA respectively).

Identifier: GO:0006635
Parent terms: is a fatty acid catabolic process; is a fatty acid oxidation
Child terms with annotated genes: fatty acid beta-oxidation using acyl-CoA dehydrogenase (10); fatty acid beta-oxidation using acyl-CoA oxidase (8)
Aspect: biological process
Evidence codes: IBA biological aspect of ancestor; IDA direct assay; IEA electronic annotation; IEP expression pattern; IGI genetic interaction; IMP mutant phenotype; ISO sequence orthology; ISS sequence or structural similarity; NAS non-traceable author statement; TAS traceable author statement

Genes annotated directly (28):
- Abcd1 (ATP binding cassette subfamily D member 1): involved in, ISS; IBA; ISO
- Abcd2 (ATP binding cassette subfamily D member 2): involved in, IBA; IEA; ISO
- Abcd3 (ATP binding cassette subfamily D member 3): involved in, IBA; IEA; ISO
- Acaa1a (acetyl-CoA acyltransferase 1A): involved in, IGI with UniProtKB:P09110 PMID:2882519; IDA PMID:9325339; IBA; ISO
- Acaa2 (acetyl-CoA acyltransferase 2): involved in, IDA PMID:11879205; IBA; IEA
- Acadm (acyl-CoA dehydrogenase medium chain): involved in, TAS PMID:15358373; IEA; ISS; ISO
- Acadsb (acyl-CoA dehydrogenase, short/branched chain): involved in, TAS PMID:12855692; IEA
- Acadvl (acyl-CoA dehydrogenase, very long chain): involved in, IDA PMID:8034667; IEA
- Acat1 (acetyl-CoA acetyltransferase 1): involved in, IEA; ISO
- Acox2 (acyl-CoA oxidase 2): involved in, IDA PMID:1400324; IDA PMID:8654595; IEA
- Aldh1l2 (aldehyde dehydrogenase 1 family, member L2): acts upstream of or within positive effect, ISO
- Cpt1a (carnitine palmitoyltransferase 1A): involved in, IEP PMID:31901136; IEP PMID:31953200; IEA
- Cpt2 (carnitine palmitoyltransferase 2): involved in, IEP PMID:10380116; IEP PMID:10796071; TAS PMID:16781677; ISS; 3 more
- Crot (carnitine O-octanoyltransferase): involved in, IEA; ISO
- Decr1 (2,4-dienoyl-CoA reductase 1): involved in, ISS; IBA; ISO
- Echs1 (enoyl-CoA hydratase, short chain 1): involved in, IMP PMID:12379132; TAS PMID:2806264; ISS; IBA; 2 more
- Eci1 (enoyl-CoA delta isomerase 1): acts upstream of or within, ISO | involved in, IDA PMID:11781327; TAS PMID:1958319; IBA; IEA
- Eci2 (enoyl-CoA delta isomerase 2): involved in, IDA PMID:11781327; IBA; IEA
- Ehhadh (enoyl-CoA hydratase and 3-hydroxyacyl CoA dehydrogenase): acts upstream of or within, ISO | involved in, IDA PMID:11781327; IDA PMID:12106015; IBA; IEA; 1 more
- Fabp3 (fatty acid binding protein 3): involved in, NAS PMID:3036869
- Hadh (hydroxyacyl-CoA dehydrogenase): involved in, IMP PMID:17491019; ISS; IBA; IEA; 1 more
- Hadha (hydroxyacyl-CoA dehydrogenase trifunctional multienzyme complex subunit alpha): acts upstream of or within, ISO | involved in, IDA PMID:1730633; IEA; IBA; ISO
- Hadhb (hydroxyacyl-CoA dehydrogenase trifunctional multienzyme complex subunit beta): involved in, IDA PMID:1730633; IBA; IEA; ISO
- Hsd17b10 (hydroxysteroid (17-beta) dehydrogenase 10): involved in, ISS; IEA; ISO
- Hsd17b4 (hydroxysteroid (17-beta) dehydrogenase 4): acts upstream of or within, ISO | involved in, ISS; IBA; IEA; ISO
- Pex2 (peroxisomal biogenesis factor 2): involved in, IBA; IEA; ISO
- Scp2 (sterol carrier protein 2): involved in, IDA PMID:9325339
- Slc25a17 (solute carrier family 25 member 17): involved in, IEA; ISO

Genes annotated directly: involved in, IBA (4):
- Acaa1b (acetyl-Coenzyme A acyltransferase 1B)
- Auh (AU RNA binding methylglutaconyl-CoA hydratase)
- Echdc1 (ethylmalonyl-CoA decarboxylase 1)
- Echdc2 (enoyl CoA hydratase domain containing 2)

Genes annotated directly: involved in, IEA (7):
Acad11, Acad8, Acox1, Acox3, Acoxl, Cpt1b, Ech1

Genes annotated directly: acts upstream of or within, ISO (7):
- Adipoq (adiponectin, C1Q and collagen domain containing)
- Fabp1 (fatty acid binding protein 1)
- Lep (leptin)
- Pex5 (peroxisomal biogenesis factor 5)
- Pex7 (peroxisomal biogenesis factor 7)
- Ppara (peroxisome proliferator activated receptor alpha)
- Sesn2 (sestrin 2)

Genes annotated directly: involved in, ISO (4):
Slc27a2, Mtln, Ppard, Bdh2

Further genes annotated to more specific terms (8):
- Acadl (acyl-CoA dehydrogenase, long chain)
- Acads (acyl-CoA dehydrogenase short chain)
- Crat (carnitine O-acetyltransferase)
- Etfa (electron transfer flavoprotein subunit alpha)
- Etfb (electron transfer flavoprotein subunit beta)
- Etfdh (electron transfer flavoprotein dehydrogenase)
- Gcdh (glutaryl-CoA dehydrogenase)
- Ivd (isovaleryl-CoA dehydrogenase)
